Organism: Homo sapiens
Source: ChEA3 tissue library, retina
Content: genes co-expressed with the factor in samples of this tissue

Co-expressed genes (300):
CENPV GOLGA2P7 MKS1 LYSMD4 RPL4 TMEM121B H1-0 MTMR4 CASC3 COIL RTL5 THOC1 ZNF266 HNRNPA1 ZNF146 SMARCE1 CFDP1 RPAIN RBMX SS18L1 MSL1 TMSB15A PBX2 CDK5RAP3 DDX39B
LUC7L3 MBTD1 CBX1 DCAF7 DLG3 CACNG4 TEX14BP ZKSCAN2 CBX2 ANP32A NCAN MEAF6 ZNF711 HMGB3 ARK2C VANGL2 SPIN3 DNMT3B PAXBP1 YPEL1 DDX5 LUC7L LPAR2 MMD SEPTIN3
ATAT1 SLC7A3 RPL22 CDK5R1 RND2 ZNF550 RPL6 RPS3A GPR173 AMER1 PAFAH1B1 SRSF5 NALF2 NINL USP43 EIF3L GDPD3 KIAA0753 ZSCAN9 STX16-NPEPL1 NUDT11 TRO GOLGA2P10 PABPN1 ZNF821
CDH20 DDX42 NOVA2 RP11-242D8.3 ILF3 ZNF738 ZNF532 ZNF512 CDK3 PRRT2 EPX SEZ6L MEX3A RRP7BP PARP16 PJA1 RBM8A ARGLU1 ZNF627 ZNF778 ZNF833P CPXM1 WDR48 PARP6 SBK1
SUGP2 MIS12 PLCG1 NPR2 TSTD2 STMN1 KLF13 SETD6 SRSF1 HMGN2P15 PNN SAFB ZNF211 LIG3 SCML2 POLG2 HSBP1 ZIK1 RBM4B CTPS2 TMSB15B GLOD4 CH17-258A22.4 CD24 CEP95
TARDBP GABPB1 OLIG2 SUMO2 SHD DCTN5 GOLGA6L9 PHC1 WDR82 ULK2 RPS24 HNRNPK ZNF227 PAGR1 WSB1 IST1 ZNF22 POU2F2 LRRC37B ZCCHC18 ZNF664 CTB-167G5.7 CBFA2T3 JMJD7-PLA2G4B TMEM35A
HIC2 ELP2 SRSF6 EIF4A2 MATCAP1 UBA2 H3-3A DHX40 BRD7 HTATSF1 CPSF7 ZCCHC12 ZIC3 TBC1D26 TEKT1 ADAMTS18 ZNF337 CLK2 PCDH19 ZNF251 ZNF397 MAGED4B FXYD7 SVBP NXF4
TP53BP1 RPL7 RPL11 IREB2 SPAG9 RP5-981L23.2 KIAA0408 RIMKLB IGF2BP1 NCBP3 ARHGAP33 NUP62CL DYNC1I2 INSM1 CHRNB4 ACIN1 CTD-2224J9.8 TUBA1A NOL4 FNBP1L TAF11 FAM219B PIP4K2B TLE6 CELF1
YWHAE RBM39 PAN2 RP11-835E18.4 ZFP90 RAE1 SH2D7 ZNF443 MAT2A RNMT NUDT21 DCAF12 ING4 HNRNPA1P16 KIZ MLLT11 RPS27A MORF4L1 GNAL NXF2B VPS45 RNF112 ZSCAN2 EWSR1 METTL16
NECAB2 METTL3 CSRNP2 ZSCAN29 KCTD15 MUM1 ZNF781 CENPVL1 RP11-141O19.1 RPS11 TCEAL7 PI4KAP2 MAGED4 GDPD2 ELP5 UBTF PARP2 ZNF300 SRSF2 GSE1 RPL5 ZNF133 RNF5 CPNE4 ZBTB5
SRSF3 NOL11 TP53I11 RP11-420K14.3 SUPT7L LSM14B TMEM132E REEP1 PRPSAP2 ZFP1 UPF3A SYNGAP1 ERCC3 IPO5P1 GSTA4 SKA2 JPT1 GTF2IP4 NPIPA7 METTL17 SRSF7 ZMAT1 CTD-3018O17.5 OGT ELAVL3
PRPF39 H2BW2 ZNF558 ZNF682 MTCYBP21 FXYD6 ZNF286A ZNF222 MKRN1 RBM25 DACH2 NONO ZIC2 CERK HNRNPA3 SMARCD1 DCX MIB1 ATL1 HEATR6 STMN2 SHISA7 NASP CBLN2 NPIPP1

Transcription factor: ZNF232 (zinc finger protein 232)
